Organism: Homo sapiens
Source: Harmonizome dataset GeneRIF Biological Term Annotations
Set type: biological term
Association: gene-biological term associations from literature-supported statements describing functions of genes
Measurement: association by literature curation

Genes (11):
BCL2, BECN1, BIRC6, CDKN1A, ERCC1, IGF1R, MIR21, MIR224, MVP, SULF1, TYMS

Set: ddp
